Shallow acetabular fossae
Homo sapiens, Human Phenotype Ontology gene annotations

Identifier: HP:0003182
Synonyms: Shallow acetabula; Shallow acetabulae; Shallow acetabular fossa; Shallow acetabulum
Parent terms: is a Abnormal acetabulum morphology

Genes with this phenotype in their diseases (11):
- TBX4 (T-box transcription factor 4): 17q23.1q23.2 microdeletion syndrome (ORPHA:261279, occasional)
- GNPTAB (N-acetylglucosamine-1-phosphate transferase subunits alpha and beta): mucolipidosis type III, alpha/beta (OMIM:252600)
- TONSL (tonsoku like, DNA repair protein): SPONASTRIME dysplasia (ORPHA:93357, occasional)
- UFSP2 (UFM1 specific peptidase 2): hip dysplasia, Beukes type (OMIM:142669)
- PHLDB1 (pleckstrin homology like domain family B member 1): osteogenesis imperfecta, type 23 (OMIM:620639, 5/5)
- IFIH1 (interferon induced with helicase C domain 1): Singleton-Merten syndrome 1 (OMIM:182250)
- RAB23 (RAB23, member RAS oncogene family): RAB23-related Carpenter syndrome (OMIM:201000)
- SMARCAL1 (SNF2 related chromatin remodeling annealing helicase 1): Schimke immuno-osseous dysplasia (ORPHA:1830, frequent); Schimke immuno-osseous dysplasia (OMIM:242900)
- HOXA11 (homeobox A11): radioulnar synostosis with amegakaryocytic thrombocytopenia 1 (OMIM:605432)
- RNU4ATAC (RNA, U4atac small nuclear): Lowry-Wood syndrome (OMIM:226960)
- COG1 (component of oligomeric golgi complex 1): COG1-congenital disorder of glycosylation (OMIM:611209, 1/2)
